retinal degeneration
Danio rerio, Alliance of Genome Resources disease annotations

A retinal disease that is characterized by deterioration of the retina caused by the progressive and eventual death of the cells of the retina.

Identifier: DOID:8466
Synonyms: degeneration of retina; retina degeneration; retinal degenerations
Parent terms: is a retinal disease; is a eye degenerative disease
Child terms with annotated genes: Bietti crystalline corneoretinal dystrophy (2); infantile cerebellar-retinal degeneration (1); late-onset retinal degeneration (1); Senior-Loken syndrome 7 (1); Zeitz-Han retinal dystrophy (2); enhanced S-cone syndrome (2); hereditary spastic paraplegia 15 (1); Joubert syndrome 4 (3); Sveinsson chorioretinal atrophy (2); pigmented paravenous chorioretinal atrophy (1); snowflake vitreoretinal degeneration (1); retinitis pigmentosa (207); retinal drusen (4); macular degeneration (149); retinoschisis (3); fundus dystrophy (258); Choroideremia (1)
Further genes annotated only to more specific terms: 351
Evidence codes: IEA electronic annotation; TAS traceable author statement

Associated genes (106):
- tbx5a (T-box transcription factor 5a): marker via orthology, IEA based on Tbx5 (Rno)
- crygm2b (crystallin, gamma M2b): implicated via orthology, IEA based on Crygc (Rno)
- vdac3 (voltage-dependent anion channel 3): implicated via orthology, IEA based on porin (Dme)
- card9 (caspase recruitment domain family, member 9): marker via orthology, IEA based on Card9 (Rno)
- pde6c (phosphodiesterase 6C, cGMP-specific, cone, alpha prime): implicated, TAS (w59) PMID:24413151; TAS (w59) PMID:29231925; TAS (w59) PMID:26930483
- prph2b (peripherin 2b (retinal degeneration, slow)): implicated via orthology, IEA based on PRPH2 (Hsa)
- sh3rf1 (SH3 domain containing ring finger 1): marker via orthology, IEA based on Sh3rf1 (Rno)
- ift172 (intraflagellar transport 172): implicated via orthology, IEA based on Ift172 (Mmu)
- lck (LCK proto-oncogene, Src family tyrosine kinase): marker via orthology, IEA based on Lck (Rno)
- crygs3 (crystallin, gamma S3): implicated via orthology, IEA based on Crygc (Rno)
- vdac2 (voltage-dependent anion channel 2): implicated via orthology, IEA based on porin (Dme)
- hdac4 (histone deacetylase 4): implicated via orthology, IEA based on HDAC4 (Hsa)
- serpinf1 (serpin peptidase inhibitor, clade F (alpha-2 antiplasmin, pigment epithelium derived factor), member 1): implicated via orthology, IEA based on SERPINF1 (Hsa)
- prph2a (peripherin 2a (retinal degeneration, slow)): implicated via orthology, IEA based on PRPH2 (Hsa)
- vdrb (vitamin D receptor b): marker via orthology, IEA based on Vdr (Rno)
- otx5 (orthodenticle homolog 5): implicated via orthology, IEA based on CRX (Hsa), oc (Dme)
- ptprc (protein tyrosine phosphatase receptor type C): marker via orthology, IEA based on Ptprc (Rno)
- opn4a (opsin 4a (melanopsin)): implicated via orthology, IEA based on ninaE (Dme)
- opn4xa (opsin 4xa): implicated via orthology, IEA based on ninaE (Dme)
- prom1b (prominin 1 b): implicated via orthology, IEA based on prom (Dme)
- crygm3 (crystallin, gamma M3): implicated via orthology, IEA based on Crygc (Rno)
- eys (EGF-like photoreceptor maintenance factor): implicated via orthology, IEA based on eys (Dme)
- si:ch73-40a2.1 (si:ch73-40a2.1): implicated via orthology, IEA based on Mertk (Rno)
- crygm2f (crystallin, gamma M2f): implicated via orthology, IEA based on Crygc (Rno)
- vdac1 (voltage-dependent anion channel 1): implicated via orthology, IEA based on porin (Dme)
- kcnh8 (potassium voltage-gated channel subfamily H member 8): marker via orthology, IEA based on Kcnh8 (Rno)
- gpx4a (glutathione peroxidase 4a): marker via orthology, IEA based on Gpx4 (Rno)
- hgfa (hepatocyte growth factor a): implicated via orthology, IEA based on HGF (Hsa)
- vcanb (versican b): implicated via orthology, IEA based on VCAN (Hsa)
- lcn15 (lipocalin 15): implicated via orthology, IEA based on Lcn2 (Rno)
- fscn2a (fascin actin-bundling protein 2, retinal a): implicated via orthology, IEA based on Fscn2 (Mmu)
- gpx4b (glutathione peroxidase 4b): marker via orthology, IEA based on Gpx4 (Rno)
- rab41 (RAB41, member RAS oncogene family): implicated via orthology, IEA based on Rab6 (Dme)
- nmnat1 (nicotinamide nucleotide adenylyltransferase 1): implicated via orthology, IEA based on Nmnat1 (Mmu)
- col2a1a (collagen, type II, alpha 1a): implicated via orthology, IEA based on COL2A1 (Hsa)
- otx2a (orthodenticle homeobox 2a): implicated via orthology, IEA based on oc (Dme)
- crygm7 (crystallin, gamma M7): implicated via orthology, IEA based on Crygc (Rno)
- c3a.4 (complement C3a, tandem duplicate 4): marker via orthology, IEA based on C3 (Rno)
- crhb (corticotropin releasing hormone b): marker via orthology, IEA based on Crh (Rno)
- crygm1 (crystallin, gamma M1): implicated via orthology, IEA based on Crygc (Rno)
- crygm2e (crystallin, gamma M2e): implicated via orthology, IEA based on Crygc (Rno)
- si:dkey-10h3.1 (si:dkey-10h3.1): marker via orthology, IEA based on Fcgr1a (Rno)
- crygm5 (crystallin, gamma M5): implicated via orthology, IEA based on Crygc (Rno)
- crygm2a (crystallin, gamma M2a): implicated via orthology, IEA based on Crygc (Rno)
- ptgdsb.2 (prostaglandin D2 synthase b, tandem duplicate 2): implicated via orthology, IEA based on Lcn2 (Rno)
- cdkn1a (cyclin dependent kinase inhibitor 1A): marker via orthology, IEA based on Cdkn1a (Rno)
- bard1 (BRCA1 associated RING domain 1): marker via orthology, IEA based on Bard1 (Rno)
- zgc:153704 (zgc:153704): implicated via orthology, IEA based on Lcn2 (Rno)
- bdnf (brain derived neurotrophic factor): implicated via orthology, IEA based on Bdnf (Rno)
- phlda1 (pleckstrin homology-like domain, family A, member 1): marker via orthology, IEA based on Phlda1 (Rno)
- cep290 (centrosomal protein 290): implicated, TAS (fh297) PMID:35672150
- crx (cone-rod homeobox): implicated via orthology, IEA based on CRX (Hsa), oc (Dme)
- dctn2 (dynactin subunit 2): implicated via orthology, IEA based on DCTN2-p50 (Dme)
- opn4xb (opsin 4xb): implicated via orthology, IEA based on ninaE (Dme)
- abca4b (ATP binding cassette subfamily A member 4b): implicated via orthology, IEA based on ABCA4 (Hsa)
- cs (citrate synthase): implicated via orthology, IEA based on Cs1 (Dme)
- cfhl2 (complement factor H like 2): marker via orthology, IEA based on Cfh (Rno)
- otx1 (orthodenticle homeobox 1): implicated via orthology, IEA based on oc (Dme)
- vdra (vitamin D receptor a): marker via orthology, IEA based on Vdr (Rno)
- c3a.1 (complement C3a, tandem duplicate 1): marker via orthology, IEA based on C3 (Rno)
- ptgdsa (prostaglandin D2 synthase a): implicated via orthology, IEA based on Lcn2 (Rno)
- hgfb (hepatocyte growth factor b): implicated via orthology, IEA based on HGF (Hsa)
- c3a.2 (complement C3a, tandem duplicate 2): marker via orthology, IEA based on C3 (Rno)
- opn4b (opsin 4b): implicated via orthology, IEA based on ninaE (Dme)
- si:dkey-57a22.14 (si:dkey-57a22.14): implicated via orthology, IEA based on Crygc (Rno)
- abca4a (ATP binding cassette subfamily A member 4a): implicated via orthology, IEA based on ABCA4 (Hsa)
- bfb (complement component bfb): marker via orthology, IEA based on Cfb (Rno)
- cfbl (complement factor b, like): marker via orthology, IEA based on Cfb (Rno)
- inhbaa (inhibin subunit beta Aa): marker via orthology, IEA based on Inhba (Rno)
- ndufaf6 (NADH:ubiquinone oxidoreductase complex assembly factor 6): implicated via orthology, IEA based on sicily (Dme)
- baxa (BCL2 associated X, apoptosis regulator a): marker via orthology, IEA based on Bax (Rno)
- park7 (parkinson protein 7): implicated, TAS (ub2000) PMID:34942966
- cfh (complement factor H): marker via orthology, IEA based on Cfh (Rno)
- plcb4a (phospholipase C, beta 4a): implicated via orthology, IEA based on norpA (Dme)
- zgc:153993 (zgc:153993): marker via orthology, IEA based on Bax (Rno)
- ift122 (intraflagellar transport 122 homolog (Chlamydomonas)): implicated, TAS (jj263) PMID:27681595
- inhbab (inhibin subunit beta Ab): marker via orthology, IEA based on Inhba (Rno)
- zgc:153846 (zgc:153846): implicated via orthology, IEA based on Crygc (Rno)
- col2a1b (collagen, type II, alpha 1b): implicated via orthology, IEA based on COL2A1 (Hsa)
- crygmxl1 (crystallin, gamma MX, like 1): implicated via orthology, IEA based on Crygc (Rno)
- sco2 (synthesis of cytochrome C oxidase 2): implicated via orthology, IEA based on Scox (Dme)
- acsl3a (acyl-CoA synthetase long chain family member 3a): marker via orthology, IEA based on Acsl3 (Rno)
- saxo6 (stabilizer of axonemal microtubules 6): implicated via orthology, IEA based on Saxo6 (Mmu)
- tfpi2 (tissue factor pathway inhibitor 2): implicated via orthology, IEA based on TFPI2 (Hsa)
- pkd2 (polycystic kidney disease 2): implicated via orthology, IEA based on PKD2 (Hsa)
- otx2b (orthodenticle homeobox 2b): implicated via orthology, IEA based on oc (Dme)
- crygm2c (crystallin, gamma M2c): implicated via orthology, IEA based on Crygc (Rno)
- rab6bb (RAB6B, member RAS oncogene family b): implicated via orthology, IEA based on Rab6 (Dme)
- vcana (versican a): implicated via orthology, IEA based on VCAN (Hsa)
- fscn2b (fascin actin-bundling protein 2, retinal b): implicated via orthology, IEA based on Fscn2 (Mmu)
- plcb4b (phospholipase C, beta 4b): implicated via orthology, IEA based on norpA (Dme)
- clu (clusterin): marker via orthology, IEA based on Clu (Rno)
- rab6ba (RAB6B, member RAS oncogene family a): implicated via orthology, IEA based on Rab6 (Dme)
- acsl3b (acyl-CoA synthetase long chain family member 3b): marker via orthology, IEA based on Acsl3 (Rno)
- sox2 (SRY-box transcription factor 2): marker via orthology, IEA based on Sox2 (Rno)
- crygmx (crystallin, gamma MX): implicated via orthology, IEA based on Crygc (Rno)
- crygm6 (crystallin, gamma M6): implicated via orthology, IEA based on Crygc (Rno)
- bcl2a (BCL2 apoptosis regulator a): implicated via orthology, IEA based on BCL2 (Hsa) | marker via orthology, IEA based on Bcl2 (Rno)
- cfhl1 (complement factor H like 1): marker via orthology, IEA based on Cfh (Rno)
- crygm4 (crystallin, gamma M4): implicated via orthology, IEA based on Crygc (Rno)
- zgc:56235 (zgc:56235): implicated via orthology, IEA based on porin (Dme)
- rd3 (retinal degeneration 3, GUCY2D regulator): implicated via orthology, IEA based on RD3 (Hsa)
- pde6b (phosphodiesterase 6B, cGMP-specific, rod, beta): implicated via orthology, IEA based on Pde6b (Mmu)
- ofd1 (OFD1 centriole and centriolar satellite protein): marker via orthology, IEA based on Ofd1 (Rno)
- bcl2b (BCL2 apoptosis regulator b): implicated via orthology, IEA based on BCL2 (Hsa)
- rab6a (RAB6A, member RAS oncogene family): implicated via orthology, IEA based on Rab6 (Dme)
